Organism: Homo sapiens
Source: Enrichr library Rummagene kinases
Set type: gene sets mined from supplementary tables of open-access papers
Resource: https://rummagene.com/

Genes (13):
HLA-DMA FCER1G ENG ITGB2 PECAM1 C1QA HLA-DRA A2M C1QB CTSS HLA-DMB CD14 WIPF1

Gene list: PMC10351128-12943 2023 1816 MOESM1 ESM.pdf-19-CSF1R CSF1R
Study: PMC10351128
